GO term: proton-transporting V-type ATPase, V1 domain
Species: Gallus gallus
Database: Gene Ontology annotations
Description: A protein complex that forms part of a proton-transporting V-type ATPase and catalyzes ATP hydrolysis. The V1 complex consists of: (1) a globular headpiece with three alternating copies of subunits A and B that form a ring, (2) a central rotational stalk composed of single copies of subunits D and F, and (3) a peripheral stalk made of subunits C, E, G and H. Subunits A and B mediate the hydrolysis of ATP at three reaction sites associated with subunit A.
Identifier: GO:0033180
Parent terms: is a proton-transporting two-sector ATPase complex, catalytic domain; part of proton-transporting V-type ATPase complex
Child terms with annotated genes: vacuolar proton-transporting V-type ATPase, V1 domain (9)
Aspect: cellular component
Evidence codes: IEA electronic annotation

Genes annotated directly: part of, IEA (6):
- ATP6V1G1 (ATPase H+ transporting V1 subunit G1)
- ATP6V1C1 (ATPase H+ transporting V1 subunit C1)
- ATP6V1B2 (ATPase H+ transporting V1 subunit B2)
- ATP6V1A (ATPase H+ transporting V1 subunit A)
- ATP6V1C2 (ATPase H+ transporting V1 subunit C2)
- LOC776719 (V-type proton ATPase catalytic subunit A-like)

Further genes annotated to more specific terms (3):
ATP6V1E1 ATP6V1G3 ATP6V1H
